Relations of Homo sapiens ECI2 in curated interaction databases, through Pathway Commons

ECI2 interacts with ACAD9 (BioGRID) [PMID 32877691]; ACOT13 (BioGRID) [PMID 22939629]; ACSS1 (BioGRID) [PMID 27499296]; ACTBL2 (IntAct) [PMID 29426014]; AGO3 (IntAct) [PMID 29426014]; AGPS (BioGRID) [PMID 34079125]; ANLN (BioGRID) [PMID 31586073]; APP (BioGRID) [PMID 21832049]; ARID1A (IntAct) [PMID 29426014]; ARID1B (IntAct) [PMID 29426014]; ATP5F1B (IntAct/BioGRID) [PMID 30021884]; AUH (BioGRID) [PMID 32877691]; AZGP1 (IntAct) [PMID 29426014]; BAG3 (BioGRID) [PMID 23824909]; C1QBP (BioGRID) [PMID 32877691]; C1orf35 (IntAct) [PMID 29426014]; CARTPT (BioGRID) [PMID 33961781]; CAT (IntAct/BioGRID) [PMID 29568061]; CD274 (BioGRID) [PMID 32941674]; CFTR (IntAct/BioGRID) [PMID 26618866, 29924966, 36012204]; CGAS (BioGRID) [PMID 30471916]; CIT (BioGRID) [PMID 31586073]; CLPP (BioGRID) [PMID 32628020]; COQ9 (BioGRID) [PMID 27499296]; COX8A (BioGRID) [PMID 34079125].
ECI2 interacts with CS (BioGRID) [PMID 32877691, 34079125]; DBNL (IntAct/BioGRID) [PMID 26186194, 28514442, 33961781]; DPF3 (IntAct) [PMID 29426014]; ECH1 (IntAct/BioGRID) [PMID 26186194, 26344197, 27499296, 28514442, 29426014, 33961781]; EEF2KMT (BioGRID) [PMID 26186194]; EFTUD2 (BioGRID) [PMID 28515276]; EGLN3 (BioGRID) [PMID 26972000]; FBXL5 (IntAct/BioGRID) [PMID 28514442, 33961781]; FZR1 (BioGRID) [PMID 33306668]; GALC (IntAct) [PMID 29426014]; GATD3 (BioGRID) [PMID 32877691]; GFM1 (BioGRID) [PMID 32877691]; H1-1 (IntAct/BioGRID) [PMID 30021884]; H1-2 (IntAct/BioGRID) [PMID 30021884]; HERC2 (IntAct/BioGRID) [PMID 22261722, 29426014]; HNF4A (BIND) [PMID 14988562]; HSCB (IntAct/BioGRID) [PMID 28380382]; HSD17B13 (BioGRID) [PMID 26186194]; HSF2 (IntAct/BioGRID) [PMID 26496610]; HSPD1 (IntAct/BioGRID) [PMID 29568061]; IDE (BioGRID) [PMID 27499296]; ITCH (IntAct) [PMID 29426014]; KANSL1 (IntAct/BioGRID) [PMID 28514442, 33961781]; KDM1A (IntAct/BioGRID) [PMID 23455924]; KIAA1217 (IntAct) [PMID 29426014].
ECI2 interacts with KIF23 (BioGRID) [PMID 31586073]; KRT4 (IntAct) [PMID 29426014]; KRT6B (IntAct) [PMID 29426014]; KRT80 (IntAct) [PMID 29426014]; MAP7D2 (IntAct/BioGRID) [PMID 28514442, 33961781]; MAPK6 (IntAct/BioGRID) [PMID 26972000, 29426014, 32707033]; MCCC1 (BioGRID) [PMID 27499296]; MDH2 (BioGRID) [PMID 32877691]; MEA1 (IntAct) [PMID 29426014]; MET (IntAct/BioGRID) [PMID 35384245]; METTL14 (BioGRID) [PMID 36597993]; METTL17 (BioGRID) [PMID 32877691]; MGST3 (IntAct) [PMID 29568061]; MLLT10 (HPRD) [PMID 15851025]; MRM1 (BioGRID) [PMID 29568061]; MRPL11 (BioGRID) [PMID 32877691]; MRPL12 (BioGRID) [PMID 33961781]; MRPL20 (IntAct) [PMID 29426014]; MTIF2 (BioGRID) [PMID 32877691]; MTRES1 (BioGRID) [PMID 32877691]; MYC (BioGRID) [PMID 35013218]; NDUFA2 (BioGRID) [PMID 22939629]; NDUFA7 (BioGRID) [PMID 22939629]; NDUFS3 (BioGRID) [PMID 27499296]; NEURL4 (IntAct/BioGRID) [PMID 22261722, 29426014].
ECI2 interacts with NKAP (IntAct) [PMID 29426014]; PDGFD (IntAct/BioGRID) [PMID 28514442, 33961781]; PDHA1 (IntAct/BioGRID) [PMID 29128334, 34079125]; PDK1 (IntAct/BioGRID) [PMID 29568061]; PDLIM1 (IntAct) [PMID 29426014]; PDZK1 (BioGRID) [PMID 28514442, 33961781]; PDZK1P1 (IntAct) [PMID 28514442]; PEX5 (BioGRID) [PMID 20178365, 22002062, 30378028]; PLEKHA4 (BioGRID) [PMID 31091453]; PMPCA (BioGRID) [PMID 32877691]; PMPCB (BioGRID) [PMID 32877691]; POF1B (IntAct) [PMID 29426014]; PPL (BioGRID) [PMID 33961781]; PRIMPOL (IntAct/BioGRID) [PMID 28514442, 33961781]; RBMXL2 (IntAct) [PMID 29426014]; RDX (BioGRID) [PMID 33961781]; RIPK4 (IntAct/BioGRID) [PMID 26972000]; SCP2 (BioGRID) [PMID 22939629]; SEC16A (IntAct) [PMID 29426014]; SERBP1 (BioGRID) [PMID 33961781]; SF1 (BioGRID) [PMID 35831314]; SLC22A18 (IntAct/BioGRID) [PMID 30021884]; SMARCA2 (IntAct) [PMID 29426014]; SMARCD1 (IntAct) [PMID 29426014]; SMARCD2 (IntAct) [PMID 29426014].
ECI2 interacts with SNAI1 (BioGRID) [PMID 29331416]; SNX9 (IntAct) [PMID 29426014]; SOCS6 (BioGRID) [PMID 28883622]; STAU1 (BioGRID) [PMID 36232890]; SUB1 (IntAct) [PMID 29426014]; TBRG4 (BioGRID) [PMID 32877691]; TFAM (BioGRID) [PMID 32877691]; TFG (IntAct) [PMID 29426014]; THRAP3 (IntAct) [PMID 29426014]; TNIP2 (BioGRID) [PMID 27609421]; TNNC2 (BioGRID) [PMID 33961781]; TNPO3 (IntAct/BioGRID) [PMID 32296183]; TNRC6C (IntAct) [PMID 29426014]; TRAF1 (IntAct/BioGRID) [PMID 25996949, 28514442, 33961781]; TRAP1 (BioGRID) [PMID 34079125]; TRIM67 (BioGRID) [PMID 36215168]; TRMT61B (IntAct/BioGRID) [PMID 29568061]; TSFM (BioGRID) [PMID 32877691]; TUFM (BioGRID) [PMID 32877691]; TYSND1 (IntAct) [PMID 22002062]; UBE3A (IntAct/BioGRID) [PMID 22645313, 29426014]; UEVLD (BioGRID) [PMID 35831314]; USP20 (IntAct/BioGRID) [PMID 19615732]; USP9X (IntAct) [PMID 29426014]; VIRMA (BioGRID) [PMID 29507755].
ECI2 interacts with WDR5 (BioGRID) [PMID 33022573]; XPA (BioGRID) [PMID 33961781]; YLPM1 (IntAct) [PMID 29426014]; ZNF286A (IntAct/BioGRID) [PMID 28514442]; ZRANB1 (BioGRID) [PMID 33853758, 35944360].